Organism: Arabidopsis thaliana
Source: Gene Ontology annotations
Aspect: biological process
Evidence codes: IBA biological aspect of ancestor

Genes annotated directly: involved in, IBA (9):
- AT4G29600 (Cytidine/deoxycytidylate deaminase family protein)
- AT4G29580 (Cytidine/deoxycytidylate deaminase family protein)
- AT4G29610 (Cytidine/deoxycytidylate deaminase family protein)
- CDA1 (cytidine deaminase 1)
- AT4G29570 (Cytidine/deoxycytidylate deaminase family protein)
- AT4G29620 (Cytidine/deoxycytidylate deaminase family protein)
- AT4G29630 (Cytidine/deoxycytidylate deaminase family protein)
- AT4G29650 (Cytidine/deoxycytidylate deaminase family protein)
- AT4G29640 (Cytidine/deoxycytidylate deaminase family protein)

GO term: deoxycytidine catabolic process
The chemical reactions and pathways resulting in the breakdown of deoxycytidine, 2-deoxyribosylcytosine, one of the four major nucleosides of DNA.
Identifier: GO:0006217
Synonyms: deoxycytidine breakdown; deoxycytidine catabolism; deoxycytidine degradation
Parent terms: is a deoxycytidine metabolic process; is a pyrimidine deoxyribonucleoside catabolic process
